Organism: Homo sapiens
Source: miEAA, miRBase Seed family mature

microRNAs (1):
hsa-miR-4734

microRNA set: CUGCGGG
